Organism: Homo sapiens
Source: KEA3, ARCHS4.coexp library
Content: genes co-expressed with the kinase across public RNA-seq samples

Co-expressed genes (300):
TPPP, CCAR2, GRINA, MAPK8IP3, MTPN, LSM14B, FAM168B, UBE2M, SREBF2, NEURL4, ARHGEF2, MPRIP, DLG4, B4GALT5, CAMKK2, RNF187, TOLLIP, BAG6, NELFB, TEF, NGEF, EIF4H, CARM1, RIMS3, RBFOX1,
USP5, MAPRE3, WEE2, NDRG4, NAPB, GABRD, BTBD2, IQSEC3, MEF2D, NPTN, DIRAS1, NCDN, TBC1D9B, KDM5C, KCNAB2, CLPTM1, EIF4G1, YWHAG, RAB6B, LONP1, LRRC59, CAB39, CA11, ATP1A1, HCN2,
ACTR2, SEPTIN9, DNAJC5, PICALM, EPB41L3, PPP3R1, DNM1, MBD2, CALM3, YBX1, MID1IP1, DIAPH1, DAB2IP, BOD1, MFN2, CADM3, DGKZ, CPLX1, RANGAP1, PNMA8B, SIRPA, IGSF8, KLC2, KCNJ4, USF2,
PRRC2A, PIP5K1C, PPP1R16B, GANAB, HK1, CAMKK1, PNPLA6, ANAPC2, SCAF1, PPP3CB, SLC17A7, DYNLL2, SYN2, SEPTIN8, LMTK3, SDF4, PKN1, AKT1, LGI3, MAP7D1, NFKB2, ARHGEF25, PPP6R1, TRIM28, PPP1R12C,
MOGS, BLTP2, PFKFB3, CDC50A, CLUH, GNB1, AGAP2, GDI1, CDC42BPB, YWHAH, FAM168A, PRKAR1B, NUCB1, CBX7, STX1B, TPRG1L, HPCAL4, ATP1A3, DNAJB2, UBE2Q1, GLYR1, FAIM2, SPTAN1, WDR82, CMTR1,
OGDH, APH1A, PHYHIP, HDGF, GAS7, UBE3C, KIF1A, UBQLN1, RAB35, SV2B, MINK1, CLSTN3, RAD23B, WDR1, KHSRP, RAPGEF1, ARL8A, MYO9B, PHF24, LYNX1, ITPK1, NACC2, SLC12A5, UBE2Z, TAOK2,
PTPA, PITPNM1, NACC1, ADIPOR2, HNRNPUL2-BSCL2, NIBAN2, TMEM151B, CLSTN1, KLF16, CAMTA2, IQSEC1, IQSEC2, PDXP, ATXN2L, LAMP1, CHMP4B, ASPNAT, CPLX2, IRAK1, ABR, PSD, CNTNAP1, SUPT6H, SZRD1, CAPNS1,
ISY1-RAB43, SEMA7A, ATP2A2, ARF3, GNAI2, PINK1, SBF1, ZDHHC5, MKNK2, PPP2R2C, ATXN7L3, ANXA6, SNPH, EEF2, IPO7, UBE2E1, AK5, SYN1, TNIP1, NPTX1, PCBP2, PCBP1, GNB2, CAMK2B, CEND1,
FURIN, CAMK2A, SLC25A22, NOP9, PTK2B, EFR3A, RPS6KA4, UNC5A, PLEKHM2, DAZAP1, SNCB, NFE2L1, CEP170B, NCS1, FBXL16, PEX5, NOMO2, PRKACA, FBXO41, GIT1, FSCN1, KCTD2, MAFK, HNRNPUL1, BCL2L10,
KPNA7, FAM219A, SLC25A23, SF3A1, MAP1A, KLF13, PI4KA, MYH9, PPTC7, IDS, REXO1, CTDNEP1, PPP1R9B, AGAP3, AP1S1, KIF5A, PPFIA4, FBXL19, U2AF2, UPF1, GABARAPL1, APP, ATP13A2, ZC3H7B, CSNK1G2,
KIAA0513, DVL1, TUBB8P7, MAFG, NRGN, TFE3, PACSIN1, KCNA2, CENPB, BRSK1, SH3BP5L, PKM, OLFM1, DLST, PRKCSH, DENND4B, DDN, MAPKAPK2, INTS1, TLE5, ATP2B2, TENT4A, GABBR1, SMG5, GSK3A,
KCNJ9, HNRNPUL2, HNRNPL, ADAM11, ADD1, TATDN2, YKT6, SCAMP5, MSN, PABPC4, PFKP, MLLT1, SLC6A17, GRIN1, ATP2B3, PSMD3, SKI, FLII, ELK1, LASP1, ANKRD52, MTURN, SLC8A2, EBLN1, BCL2L2

Kinase: MAP2K1 (mitogen-activated protein kinase kinase 1)
